Organism: Drosophila melanogaster
Source: FlyBase phenotype annotations (phenotypic class, or the anatomical structure affected)

Genes whose perturbation gives this phenotype (2):
- Su(H) (Suppressor of Hairless): Su(H)<del47> (somatic clone) PMID:23185131
- spdo (sanpodo): spdo<27> (somatic clone) PMID:23185131

Further genes annotated to more specific terms (9):
- caps (capricious)
- chinmo (Chronologically inappropriate morphogenesis)
- ct (cut)
- drl (derailed)
- Gr28b (Gustatory receptor 28b)
- N (Notch)
- sqz (squeeze)
- Toll-6 (Toll-6)
- tup (tailup)

Phenotype: adult ALl1 lineage neuron
Any neuron (FBbt:00005106) that is part of some adult (FBbt:00003004) and develops from some neuroblast BAlc (FBbt:00067347).
Identifier: FBbt:00050025
Synonyms: adult ALl1 lineage neuron; adult BAlc lineage neuron; adult lAL lineage neuron; adult lNB lineage neuron; adult lPN lineage neuron
Parent terms: is a adult CNS neuron; is a BAlc lineage neuron; part of adult ALl1 lineage clone
Child terms with annotated genes: adult local interneuron of the lateral ALl1 neuroblast (1); adult antennal lobe projection neuron lPN (10); adult antennal lobe projection neuron l2PN (1); adult fruitless aDT-e neuron (1)
